ALPK2 (Homo sapiens): relations recorded in MSigDB transcription factor motif sets

ALPK2 has its expression controlled by GATA1; GFI1; HAND1; HOXA4; MEF2A; MYOD1; REPIN1; STAT4; STAT6; TFAP4; VSX1.